Transcription factor: ZNF780A (zinc finger protein 780A)
Species: Homo sapiens
Database: ChEA3 tissue library, pancreas
Content: genes co-expressed with the factor in samples of this tissue

Co-expressed genes (300):
CACNA1G, TTC9B, CCNYL2, CHRNA4, ZNF788P, ZNF200, CMSS1, MTO1, SPATA31E1, CYB5R4, RP11-726G1.1, HLA-L, AC008072.1, GOLGA8K, RPL3L, DMRTC2, CECR7, RP11-12A20.6, ERVW-1, ABCD1P2, CAPS2, CYB5R5, WDR89, VAX1, GTF2IP7,
WTIP, ABCG4, GADL1, RP11-402K9.1, CT476828.21, CT476828.5, TTC34, SEC23IP, ROCK1P1, PATE4, CEP43, KATNAL2, IGFL4, USP17L2, DLGAP2, CCDC125, SPATA31E2P, LMAN1L, AL023806.1, SPATA31A3, RTKN2, ZNF670-ZNF695, SLC14A2, LA16C-60H5.7, RP11-104C4.2,
ANKRD20A19P, RP11-395L14.13, GALR1, DNAH11, ZAN, ABCA13, ZNF646P1, AKR1B15, CHP2, RP11-169L17.3, FAM90A2P, KLF18, USP17L23, KIAA2012, LINC00680, RP11-432M8.5, CT476828.20, SFTPB, SLC35D4, RP11-9J18.1, DNM1P34, APOL4, USP17L15, B4GALNT2, OR9G3P,
GRIN2B, KLF8, OR11A1, SMIM45, EPS15P1, SUCLG2P4, NTRK3, ACSM5P1, CCDC144NL, TPH2, CPN2, ZIC4, USP6, ANTXRL, SLCO1A2, PPIP5K2, BX004987.1, SLC22A25, FGF13, FOXD4L5, KLRD1, TBC1D29P, HERC2P4, OTOL1, CFAP92,
SLC6A10P, TP53TG3, KHDC1, CDH8, SLC25A40, DNM1P51, NEGR1, OR7E94P, KRT37, AC009299.4, RP11-377H23.1, OTOF, GOLGA8R, RGR, ZKSCAN3, TCP10L3, SPATA31B1P, POU2AF1, SULT1C5P, ABCC11, SLC7A15P, GRK1, RP11-822E23.6, SLC29A4P2, REXO1L6P,
DYNAP, COL20A1, KCNB1, TTC24, CYP4A11, LRTM2, PCSK5, SHC4, ADH4, STK33, NOBOX, RP5-1000K24.2, NOS2P3, PPP1R26P2, MRPS5, RP5-1063M23.3, MYORG, PIK3R3, ANKLE1, INO80C, SHISA9, MPP4, TOGARAM2, LECT2, CH507-254M2.6,
DNAAF4, CICP11, TUBB8, MYCLP2, ZNF519, KYNU, AC008132.13, ZNF562, RP11-114H7.2, TEX9, ALG11, UTS2B, RP11-10O17.1, NPAP1P4, RP13-580B18.2, SHANK1, TPCN2, C12orf60, DUX4L34, SLC2A5, RP11-536C10.21, KCNV1, ABCA9, ZC3H11D, HNRNPA1P54,
MTND2P20, REXO1L1P, HTRA4, OR10U1P, CHAT, TBC1D3P5, RARRES2P7, SPATA31D2P, DNM1P46, PATE2, CLUHP11, C4BPB, DNAJB8, ACSM2A, HELB, GOLGA2P11, FAM27E3, MED9, CTCFL, FAM169BP, ABCC12, USP17L7, PRR20A, PRR20B, PRR20D,
PRR20E, POLR1HASP, RP11-452D2.2, OTOG, AZGP1P1, SERPINA13P, SPATA31D5P, AC136616.1, MYO5BP3, PRDM7, TMC3, RP11-455G16.1, SMAD2, SLC27A5, AC105342.1, FPGT-TNNI3K, SSX6P, GOLGA8F, MGAT4C, LRRTM4, MCF2L2, MOXD2P, TTC7B, RP11-548K12.5, STAB2,
SPATA31D1, FAM182B, CYP2E1, OLA1P3, ROPN1, DUX4L26, LIMD1, CACNB4, BPIFA3, LPA, CETN1, PRR20C, OR4A21P, MTRFR, SMG1P7, C2CD3, KCNA1, MYH13, RP11-74M13.4, DUX4, DRC11L, GOLGA6L22, PCDHA4, PLA2G2F, UBQLN3,
KLK3, NUP210P1, C16orf78, SPATA31A1, SIGLEC21P, ABCB10P1, TBC1D28, GJA8, PCARE, CLUHP5, DUX4L45, OR14C36, CAMK2A, C1QTNF9, RDH16, CYP4A22, CKBP1, RP11-775L16.1, LILRB5, RP11-554D14.1, PRDM13, KCNT1, RP11-69H7.2, KIR3DX1, RP11-124L9.2,
PRAMENP, IZUMO1R, ALX4, LTO1, RIMBP3, FAM166AP6, KRT71, RP11-332P22.2, FP325317.1, TMC2, RP11-794P6.2, CICP22, ALG9, IRX6, TUBB8P5, ACADSB, ADGRF5P1, RILPL2, RP11-232A1.2, SIRPB1, RP11-679I18.4, SLC22A12, RP3-359N14.1, PABPC1P8, MED15P7
